# UDP-galactose transmembrane transporter activity

Organism: Rattus norvegicus
Source: Gene Ontology annotations
Aspect: molecular function
Evidence codes: IBA biological aspect of ancestor; ISO sequence orthology

Enables the transfer of a UDP-galactose from one side of a membrane to the other. UDP-galactose is a substance composed of galactose in glycosidic linkage with uridine diphosphate.

Genes annotated directly (3):
- Slc35a2 (solute carrier family 35 member A2): enables, IBA; ISO
- Slc35a3 (solute carrier family 35 member A3): enables, IBA; ISO
- Slc35b1 (solute carrier family 35, member B1): enables, IBA

Identifier: GO:0005459
Parent terms: is a pyrimidine nucleotide-sugar transmembrane transporter activity
